# middle lateral line ganglion

Organism: Danio rerio
Source: ZFIN single-gene phenotypes, by affected structure or process
Aspect: zebrafish anatomy

The middle lateral line ganglion develops from a cranial ectodermal placode and contains sensory neurons that innervate the middle lateral line.

Genes whose perturbation gives this phenotype (1):
- foxi1 (forkhead box i1): (absent) foxi1<m809/m809> ZDB-PUB-030527-21

Identifier: ZFA:0001483
Synonyms: middle lateral line ganglia
Parent terms: is a lateral line ganglion; part of middle lateral line system
